# proteoglycan binding (GO:0043394)

Organism: Homo sapiens
Source: miEAA, GO Annotations indirect mature

microRNAs (204):
hsa-miR-4637, hsa-miR-3622a-3p, hsa-miR-744-5p, hsa-miR-297, hsa-miR-1251-3p, hsa-miR-6511a-5p, hsa-miR-4257, hsa-miR-30b-3p, hsa-miR-17-5p, hsa-miR-3622b-3p, hsa-miR-3926, hsa-miR-3913-5p, hsa-miR-1252-3p, hsa-miR-377-5p, hsa-miR-519d-3p, hsa-miR-1-3p, hsa-miR-6766-5p, hsa-miR-769-5p, hsa-miR-7106-5p, hsa-miR-106a-5p, hsa-miR-944, hsa-miR-330-3p, hsa-miR-6513-5p, hsa-miR-149-3p, hsa-miR-4537,
hsa-miR-543, hsa-miR-4516, hsa-miR-4655-5p, hsa-miR-4768-3p, hsa-miR-6799-5p, hsa-miR-200c-3p, hsa-miR-3122, hsa-miR-7162-3p, hsa-miR-3065-5p, hsa-miR-548c-3p, hsa-miR-6733-3p, hsa-miR-3689c, hsa-miR-8066, hsa-miR-6758-5p, hsa-miR-30c-2-3p, hsa-miR-5003-5p, hsa-miR-7157-5p, hsa-miR-6780a-5p, hsa-miR-192-5p, hsa-miR-548s, hsa-miR-125a-3p, hsa-miR-380-3p, hsa-miR-764, hsa-miR-3606-5p, hsa-miR-4528,
hsa-miR-567, hsa-miR-4728-5p, hsa-miR-296-3p, hsa-miR-145-5p, hsa-miR-4756-5p, hsa-miR-30a-5p, hsa-miR-1271-5p, hsa-miR-4302, hsa-miR-5680, hsa-miR-4710, hsa-miR-6788-5p, hsa-miR-6770-5p, hsa-miR-3609, hsa-miR-140-3p, hsa-miR-6864-3p, hsa-miR-143-3p, hsa-miR-6856-5p, hsa-miR-411-5p, hsa-miR-26b-5p, hsa-let-7b-5p, hsa-miR-450a-1-3p, hsa-miR-29b-3p, hsa-miR-19a-3p, hsa-miR-3622a-5p, hsa-miR-186-5p,
hsa-miR-5589-3p, hsa-miR-3689a-3p, hsa-miR-4793-3p, hsa-miR-379-3p, hsa-let-7a-5p, hsa-miR-190a-3p, hsa-miR-6849-3p, hsa-miR-3121-3p, hsa-miR-3934-5p, hsa-miR-3689b-3p, hsa-miR-4270, hsa-miR-98-5p, hsa-miR-200b-3p, hsa-miR-4786-5p, hsa-miR-7-2-3p, hsa-miR-6754-5p, hsa-miR-411-3p, hsa-miR-29b-1-5p, hsa-miR-7703, hsa-miR-3149, hsa-miR-4500, hsa-miR-6765-3p, hsa-miR-182-5p, hsa-miR-7854-3p, hsa-miR-509-3-5p,
hsa-miR-1294, hsa-miR-3163, hsa-miR-4739, hsa-miR-218-5p, hsa-miR-664a-5p, hsa-miR-183-5p, hsa-miR-4276, hsa-miR-4775, hsa-miR-320c, hsa-miR-3190-5p, hsa-miR-2053, hsa-miR-1827, hsa-miR-509-5p, hsa-miR-648, hsa-miR-3672, hsa-miR-423-5p, hsa-miR-6825-5p, hsa-miR-6857-5p, hsa-miR-106b-5p, hsa-miR-657, hsa-miR-19b-3p, hsa-miR-6779-5p, hsa-miR-4458, hsa-miR-30a-3p, hsa-let-7i-5p,
hsa-let-7c-5p, hsa-miR-4794, hsa-miR-1910-3p, hsa-miR-8064, hsa-miR-4418, hsa-miR-4434, hsa-miR-6760-5p, hsa-miR-1321, hsa-miR-4684-5p, hsa-miR-4291, hsa-miR-20b-5p, hsa-miR-486-3p, hsa-miR-4450, hsa-miR-8485, hsa-miR-1825, hsa-miR-93-5p, hsa-miR-520f-3p, hsa-miR-6771-3p, hsa-miR-132-3p, hsa-miR-6778-5p, hsa-miR-198, hsa-miR-675-3p, hsa-miR-766-5p, hsa-miR-4441, hsa-miR-92a-2-5p,
hsa-miR-6785-5p, hsa-miR-5703, hsa-let-7g-5p, hsa-miR-6499-3p, hsa-miR-6889-5p, hsa-miR-501-3p, hsa-miR-410-3p, hsa-miR-3612, hsa-miR-6756-5p, hsa-miR-27b-3p, hsa-miR-202-3p, hsa-miR-655-5p, hsa-miR-1273h-5p, hsa-let-7f-5p, hsa-miR-4433a-3p, hsa-miR-590-3p, hsa-miR-124-3p, hsa-miR-491-5p, hsa-miR-211-3p, hsa-miR-1205, hsa-miR-650, hsa-let-7e-5p, hsa-miR-3151-5p, hsa-miR-1233-5p, hsa-miR-6086,
hsa-miR-487b-3p, hsa-miR-4310, hsa-let-7d-5p, hsa-miR-4495, hsa-miR-7-1-3p, hsa-miR-155-5p, hsa-miR-6516-5p, hsa-miR-215-5p, hsa-miR-6878-5p, hsa-miR-92a-3p, hsa-miR-4735-5p, hsa-miR-20a-5p, hsa-miR-6089, hsa-miR-3665, hsa-miR-2467-3p, hsa-miR-3529-3p, hsa-miR-96-5p, hsa-miR-3675-3p, hsa-miR-30c-1-3p, hsa-miR-8084, hsa-miR-544b, hsa-miR-615-3p, hsa-miR-302c-3p, hsa-miR-502-3p, hsa-miR-6883-5p,
hsa-miR-455-3p, hsa-miR-502-5p, hsa-miR-6777-5p, hsa-miR-887-5p
